microRNA set: positive regulation of transforming growth factor beta1 production (GO:0032914)
Species: Mus musculus
Database: miEAA, GO Annotations indirect mature

microRNAs (7):
mmu-miR-19b-3p mmu-miR-340-5p mmu-miR-758-3p mmu-miR-210-3p mmu-miR-682 mmu-miR-15a-5p mmu-miR-29a-3p
